# suppression amblyopia

Organism: Homo sapiens
Source: Harmonizome dataset DISEASES Text-mining Gene-Disease Association Evidence Scores
Set type: disease
Association: gene-disease associations from automated text-mining of biomedical literature
Measurement: association by text-mining

Genes (10):
GRM6, GPR17, PTCH1, CYCS, SIX3, RPGR, FTO, HSD11B2, DPT, LDLR
